microRNA set: carnitine transmembrane transport (GO:1902603)
Species: Homo sapiens
Database: miEAA, GO Annotations indirect mature

microRNAs (75):
hsa-miR-548f-3p, hsa-miR-1294, hsa-let-7c-5p, hsa-miR-3121-3p, hsa-miR-98-5p, hsa-miR-18a-3p, hsa-miR-4712-3p, hsa-miR-500a-5p, hsa-miR-374b-3p, hsa-miR-545-3p, hsa-miR-3156-5p, hsa-miR-5588-3p, hsa-miR-3606-5p, hsa-miR-7856-5p, hsa-miR-4511, hsa-miR-1913, hsa-miR-603, hsa-let-7f-5p, hsa-miR-4500, hsa-let-7g-5p, hsa-miR-5571-5p, hsa-miR-153-3p, hsa-let-7b-5p, hsa-miR-4780, hsa-miR-938,
hsa-miR-148b-3p, hsa-miR-93-5p, hsa-miR-3166, hsa-miR-4727-5p, hsa-miR-501-5p, hsa-let-7i-5p, hsa-let-7e-5p, hsa-miR-548a-3p, hsa-miR-194-5p, hsa-let-7a-5p, hsa-miR-4524a-5p, hsa-miR-4764-5p, hsa-miR-548ar-3p, hsa-miR-4458, hsa-miR-9-5p, hsa-miR-20b-5p, hsa-miR-106b-5p, hsa-miR-6738-3p, hsa-miR-548v, hsa-miR-519d-3p, hsa-miR-17-5p, hsa-miR-8485, hsa-miR-548b-3p, hsa-miR-582-3p, hsa-miR-4798-3p,
hsa-miR-8069, hsa-miR-585-5p, hsa-miR-6886-3p, hsa-miR-3658, hsa-miR-548e-3p, hsa-miR-4522, hsa-miR-4276, hsa-miR-5684, hsa-miR-3120-3p, hsa-miR-548az-3p, hsa-miR-20a-5p, hsa-miR-548p, hsa-miR-202-3p, hsa-miR-2114-5p, hsa-miR-570-3p, hsa-miR-31-3p, hsa-miR-324-3p, hsa-miR-1-3p, hsa-miR-5190, hsa-miR-124-3p, hsa-miR-539-5p, hsa-let-7d-5p, hsa-miR-5001-3p, hsa-miR-378a-5p, hsa-miR-4524b-5p
